Organism: Homo sapiens
Source: miEAA, miRWalk GO mature

microRNAs (30):
- hsa-let-7a-5p
- hsa-let-7b-5p
- hsa-let-7c
- hsa-miR-1-3p
- hsa-miR-10a-5p
- hsa-miR-1229-3p
- hsa-miR-133a-3p
- hsa-miR-17-5p
- hsa-miR-186-5p
- hsa-miR-193b-3p
- hsa-miR-196a-5p
- hsa-miR-218-5p
- hsa-miR-221-3p
- hsa-miR-222-3p
- hsa-miR-23b-3p
- hsa-miR-24-3p
- hsa-miR-296-3p
- hsa-miR-30d-5p
- hsa-miR-3157-5p
- hsa-miR-335-5p
- hsa-miR-373-3p
- hsa-miR-421
- hsa-miR-423-5p
- hsa-miR-484
- hsa-miR-505-5p
- hsa-miR-615-3p
- hsa-miR-7-5p
- hsa-miR-744-5p
- hsa-miR-93-5p
- hsa-miR-98-5p

microRNA set: GO0030864 cortical actin cytoskeleton
